# Myeloid cells, Placenta

Organism: Homo sapiens
Source: ScType database
Tissue: Placenta

Expressed markers (15):
- LYZ (lysozyme)
- S100A8 (S100 calcium binding protein A8)
- LILRB2 (leukocyte immunoglobulin like receptor B2)
- LILRB4 (leukocyte immunoglobulin like receptor B4)
- HLA-DRB5 (major histocompatibility complex, class II, DR beta 5)
- RP11-1143G9.4
- TLR2 (toll like receptor 2)
- SIGLEC10 (sialic acid binding Ig like lectin 10)
- SIGLEC1 (sialic acid binding Ig like lectin 1)
- SDS (serine dehydratase)
- ADAMDEC1 (ADAM like decysin 1)
- C1QB (complement C1q B chain)
- HLA-DOA (major histocompatibility complex, class II, DO alpha)
- MMP9 (matrix metallopeptidase 9)
- TLR7 (toll like receptor 7)
